Gene set: malvidin
Species: Homo sapiens
Database: Harmonizome dataset CTD Gene-Chemical Interactions
Description: An anthocyanidin cation that is delphinidin carrying methyl substituents at positions 3' and 5'. (Chemical Entities of Biological Interest Ontology, CHEBI_6674)
Link: http://ctdbase.org/detail.go?type=chem&acc=C065861
Set type: chemical
Association: gene-chemical associations by manual literature curation
Measurement: association by literature curation

Genes (14):
MAPK1, PARP1, BAX, DUSP1, CASP3, PDE5A, MAPK3, GSK3B, PDGFB, RELA, AKT1, PDGFA, MAPK14, BCL2
